CTH
Homo sapiens, miEAA, miRTarBase mature

microRNAs (17):
- hsa-miR-6771-3p
- hsa-miR-4684-5p
- hsa-miR-26b-5p
- hsa-miR-548s
- hsa-miR-335-5p
- hsa-miR-3926
- hsa-miR-4786-5p
- hsa-miR-942-3p
- hsa-miR-3675-3p
- hsa-miR-4433a-3p
- hsa-miR-3190-5p
- hsa-miR-215-5p
- hsa-miR-4470
- hsa-miR-6849-3p
- hsa-miR-4768-3p
- hsa-miR-548as-3p
- hsa-miR-192-5p
